Organism: Homo sapiens
Source: miEAA, NPInter mature

microRNAs (43):
- hsa-miR-663a
- hsa-miR-320c
- hsa-miR-224-5p
- hsa-miR-586
- hsa-miR-29a-5p
- hsa-miR-10a-3p
- hsa-miR-30c-1-3p
- hsa-miR-616-3p
- hsa-miR-21-3p
- hsa-miR-4429
- hsa-miR-590-3p
- hsa-miR-1908-5p
- hsa-miR-1225-3p
- hsa-miR-138-2-3p
- hsa-miR-1268a
- hsa-miR-320d
- hsa-miR-548x-3p
- hsa-miR-1290
- hsa-miR-320a-3p
- hsa-miR-548u
- hsa-miR-7-2-3p
- hsa-miR-744-3p
- hsa-miR-320b
- hsa-miR-302f
- hsa-miR-186-3p
- hsa-miR-485-3p
- hsa-miR-3135a
- hsa-miR-920
- hsa-miR-103a-2-5p
- hsa-miR-940
- hsa-miR-122-3p
- hsa-miR-541-3p
- hsa-miR-1246
- hsa-miR-30c-2-3p
- hsa-miR-29b-2-5p
- hsa-miR-4644
- hsa-miR-6884-5p
- hsa-miR-1827
- hsa-miR-3116
- hsa-miR-612
- hsa-miR-3136-5p
- hsa-miR-888-3p
- hsa-miR-10b-3p

microRNA set: TSPAN31
